adenine catabolic process
Dictyostelium discoideum, Gene Ontology annotations

The chemical reactions and pathways resulting in the breakdown of adenine, 6-aminopurine, one of the 5 main bases found in nucleic acids and a component of numerous important derivatives of its corresponding ribonucleoside, adenosine.

Identifier: GO:0006146
Synonyms: adenine breakdown; adenine catabolism; adenine degradation
Parent terms: is a purine nucleobase catabolic process; is a adenine metabolic process
Aspect: biological process
Evidence codes: ISS sequence or structural similarity

Genes annotated directly (1):
- ada (adenosine deaminase): acts upstream of or within, ISS
